# Wnt-activated receptor activity

Organism: Homo sapiens
Source: miEAA, miRPathDB GO Molecular function mature

microRNAs (2):
hsa-miR-199a-5p, hsa-miR-29c-3p
